Organism: Drosophila melanogaster
Source: Alliance of Genome Resources disease annotations
Evidence codes: IEA electronic annotation

Associated genes (1):
- Mrtf (Myocardin-related transcription factor): implicated via orthology, IEA based on MYOCD (Hsa), Myocd (Mmu)

Disease: congenital megabladder
A bladder disease characterized by a massively dilated urinary bladder with disruption of the smooth muscle in the wall of the bladder that has material basis in heterozygous mutation in the MYOCD gene on chromosome 17p12.
Identifier: DOID:0112014
Synonyms: MGBL
Parent terms: is a autosomal dominant disease; is a physical disorder; is a bladder disease
